Organism: Rattus norvegicus
Source: Rat Genome Database disease ontology annotations
Evidence codes: ISO sequence orthology

Genes annotated directly (1):
- Slc25a11 (solute carrier family 25 member 11): ISO from OMIM; ISO from ClinVar PMID:25741868

Disease: pheochromocytoma/paraganglioma syndrome 6
A paraganglioma characterized by the development of neuroendocrine neoplasms, known as paragangliomas that has material_basis_in heterozygous mutation in the SLC25A11 gene on chromosome 17p13.
Identifier: DOID:0061221
Synonyms: Paragangliomas 6; PGL6; PPGL6; SLC25A11-RELATED CONDITION
Parent terms: is a Hereditary Paraganglioma-Pheochromocytoma Syndromes
